Ovarian Insufficiency
Homo sapiens, Enrichr library DisGeNET

Set type: genes associated with a disease
Resource: https://www.disgenet.org

Genes (14):
- BMP15 (bone morphogenetic protein 15)
- PTTG1 (PTTG1 regulator of sister chromatid separation, securin)
- FMR1 (fragile X messenger ribonucleoprotein 1)
- AMH (anti-Mullerian hormone)
- NANOS3 (nanos C2HC-type zinc finger 3)
- EXOSC7 (exosome component 7)
- GDF9 (growth differentiation factor 9)
- DAXX (death domain associated protein)
- MSH4 (mutS homolog 4)
- NR5A1 (nuclear receptor subfamily 5 group A member 1)
- IRF2BPL (interferon regulatory factor 2 binding protein like)
- AIRE (autoimmune regulator)
- COMT (catechol-O-methyltransferase)
- FOXL2 (forkhead box L2)
